Curated Gene Ontology annotations of one organism
Evidence codes: IC inferred by curator; IMP mutant phenotype; ISO sequence orthology; ISS sequence or structural similarity

L-phenylalanine biosynthetic process (biological process, GO:0009094)
- ARO7 (Chorismate mutase): involved in, IC PMID:26579090

L-tyrosine biosynthetic process (biological process, GO:0006571)
- ARO7: involved in, IC PMID:26579090

chorismate metabolic process (biological process, GO:0046417)
- ARO7: involved in, IMP PMID:26579090

cytoplasm (cellular component, GO:0005737)
- ARO7: located in, ISO PMID:26579090; located in, ISS

chorismate mutase activity (molecular function, GO:0004106)
- ARO7: enables, IMP PMID:26579090

Organism: Trichoderma parareesei
